# narcolepsy

Organism: Homo sapiens
Source: Harmonizome dataset GeneRIF Biological Term Annotations
Set type: biological term
Association: gene-biological term associations from literature-supported statements describing functions of genes
Measurement: association by literature curation

A condition characterized by recurrent episodes of daytime somnolence and lapses in consciousness (microsomnias) that may be associated with automatic behaviors and AMNESIA. CATAPLEXY; SLEEP PARALYSIS, and hypnagogic HALLUCINATIONS frequently accompany narcolepsy. The pathophysiology of this disorder includes sleep-onset rapid eye movement (REM) sleep, which normally follows stage III or IV sleep. (From Neurology 1998 Feb;50(2 Suppl 1):S2-S7) (Experimental Factor Ontology, EFO_0000614)

Genes (29):
- FAM3D (FAM3 metabolism regulating signaling molecule D)
- NFATC2 (nuclear factor of activated T cells 2)
- HCRT (hypocretin neuropeptide precursor)
- IGFBP3 (insulin like growth factor binding protein 3)
- CHKB (choline kinase beta)
- HLA-DRB1 (major histocompatibility complex, class II, DR beta 1)
- TNFRSF1A (TNF receptor superfamily member 1A)
- TNFRSF1B (TNF receptor superfamily member 1B)
- AQP4 (aquaporin 4)
- CPT1B (carnitine palmitoyltransferase 1B)
- GHRL (ghrelin and obestatin prepropeptide)
- P2RY11 (purinergic receptor P2Y11)
- CLOCK (clock circadian regulator)
- CACNA1C (calcium voltage-gated channel subunit alpha1 C)
- BDNF (brain derived neurotrophic factor)
- IFN1@ (interferon, type 1, cluster)
- LINC00163 (long independently transcribed non-coding RNA 163)
- SCP2 (sterol carrier protein 2)
- DNMT1 (DNA methyltransferase 1)
- MOG (myelin oligodendrocyte glycoprotein)
- TRIB2 (tribbles pseudokinase 2)
- HLA-DQB1 (major histocompatibility complex, class II, DQ beta 1)
- CXCL8 (C-X-C motif chemokine ligand 8)
- TRA (T cell receptor alpha locus)
- CSF3 (colony stimulating factor 3)
- TNF (tumor necrosis factor)
- GFAP (glial fibrillary acidic protein)
- POLE (DNA polymerase epsilon, catalytic subunit)
- HLA-B (major histocompatibility complex, class I, B)
